microRNA: mmu-miR-7656-3p
Species: Mus musculus
Database: DIANA-TarBase v9

Targets supported by HITS-CLIP (12):
Elk4 Bach2 Mdh2 Herc2 Arhgap35 Atp5f1a Ing5 Spred1 H2bc14 Midn Pygo2 Zmiz1
